Otosclerosis
Homo sapiens, Harmonizome dataset DisGeNET Gene-Disease Associations

Formation of spongy bone in the labyrinth capsule which can progress toward the STAPES (stapedial fixation) or anteriorly toward the COCHLEA leading to conductive, sensorineural, or mixed HEARING LOSS. Several genes are associated with familial otosclerosis with varied clinical signs. (Experimental Factor Ontology, EFO_0004213)

Link: https://www.disgenet.org/browser/0/1/0/C0029899
Set type: disease
Association: gene-disease associations curated from genetic association studies
Measurement: genetic association by data aggregation from genome-wide association and other genetic association studies

Genes (42):
COL1A2, PSMD12, HLA-B, SP1, IL6, HNF4A, NOG, GH2, HLA-A, SERPINF1, PON1, ZNF410, VPS51, SLC26A2, CP, MEPE, GC, ANGPT2, STRC, GDF6, BPTF, BMP2, HMGB1, AGTR1, HLA-C,
CD28, MAPK3, ZNF383, TGFB1, IGF1, AGT, VDR, REN, ACE, BMP4, TNF, ITGAV, CD46, THEMIS, RELN, TNFRSF11B, COL1A1
